3-oxo-5-beta-steroid 4-dehydrogenase activity
Rattus norvegicus, Gene Ontology annotations

Catalysis of the reaction: a 3-oxo-5-beta-steroid + acceptor = a 3-oxo-D4-steroid + reduced acceptor.

Identifier: GO:0047568
Parent terms: is a steroid dehydrogenase activity, acting on the CH-CH group of donors
Aspect: molecular function
Evidence codes: IDA direct assay

Genes annotated directly (1):
- Akr1d1 (aldo-keto reductase family 1, member D1): enables, IDA PMID:1789929
